Gene list: SIRT1 Negatively Regulates rRNA Expression R-HSA-427359
Species: Homo sapiens
Database: Enrichr library Reactome 2022
Set type: genes taking part in a curated pathway
Resource: https://reactome.org/download-data

Genes (37):
- H2BC11 (H2B clustered histone 11)
- H2AC19 (H2A clustered histone 19)
- H2BC4 (H2B clustered histone 4)
- H2BC26 (H2B clustered histone 26)
- H2AZ2 (H2A.Z variant histone 2)
- H2BC13 (H2B clustered histone 13)
- H2AZ1 (H2A.Z variant histone 1)
- H3-3B (H3.3 histone B)
- H2AJ (H2A.J histone)
- H2BC1 (H2B clustered histone 1)
- TBP (TATA-box binding protein)
- H2BC3 (H2B clustered histone 3)
- H4C15 (H4 clustered histone 15)
- H3C13 (H3 clustered histone 13)
- TAF1C (TATA-box binding protein associated factor, RNA polymerase I subunit C)
- H2AC4 (H2A clustered histone 4)
- H2AC7 (H2A clustered histone 7)
- TAF1B (TATA-box binding protein associated factor, RNA polymerase I subunit B)
- H2AC6 (H2A clustered histone 6)
- H2BC17 (H2B clustered histone 17)
- SUV39H1 (SUV39H1 histone lysine methyltransferase)
- H2AC20 (H2A clustered histone 20)
- SIRT1 (sirtuin 1)
- H2AB1 (H2A.B variant histone 1)
- H2AX (H2A.X variant histone)
- H2BC14 (H2B clustered histone 14)
- H2BC12 (H2B clustered histone 12)
- TAF1A (TATA-box binding protein associated factor, RNA polymerase I subunit A)
- H2BC15 (H2B clustered histone 15)
- H3C7 (H3 clustered histone 7)
- H2BC12L (H2B clustered histone 12 like)
- H2BC9 (H2B clustered histone 9)
- H2AC14 (H2A clustered histone 14)
- TAF1D (TATA-box binding protein associated factor, RNA polymerase I subunit D)
- H2BC21 (H2B clustered histone 21)
- H2BC5 (H2B clustered histone 5)
- RRP8 (ribosomal RNA processing 8)
